# AT-9283

Organism: Homo sapiens
Source: Harmonizome dataset DGIdb Drug Targets 2026
Set type: drug
Association: protein-drug associations by data aggregation and curation
Measurement: association by data aggregation

Genes (8):
- RPS6KA6 (ribosomal protein S6 kinase A6)
- STK17A (serine/threonine kinase 17a)
- AURKA (aurora kinase A)
- AURKB (aurora kinase B)
- ABL1 (ABL proto-oncogene 1, non-receptor tyrosine kinase)
- JAK3 (Janus kinase 3)
- JAK2 (Janus kinase 2)
- FLT3 (fms related receptor tyrosine kinase 3)

Link: https://dgidb.org/results?searchType=drug&searchTerms=AT-9283
